Organism: Mus musculus
Source: Alliance of Genome Resources disease annotations
Evidence codes: IEA electronic annotation; TAS traceable author statement

Associated genes (1):
- Cstb (cystatin B): implicated, TAS (Cstb<tm1Rm>) PMID:11555622; TAS (Cstb<tm1Rm>) PMID:9806543 | implicated via orthology, IEA based on CSTB (Hsa)

Further genes annotated to more specific terms (1):
Prickle1

Disease: Unverricht-Lundborg syndrome
A progressive myoclonus epilepsy characterized by onset between 6 and 13 years of age of action- and stimulus-sensitive myoclonus, tonic-clonic seizures with ataxia, and a mild cognitive decline.
Identifier: DOID:3535
Synonyms: Baltic myoclonic epilepsies; Baltic myoclonic epilepsy; Baltic myoclonus; Baltic myoclonus epilepsies; Baltic myoclonus epilepsy; Epilepsy, Progressive Myoclonic 1
Parent terms: is a progressive myoclonus epilepsy; is a Nervous System Heredodegenerative Disorders
Child terms with annotated genes: progressive myoclonus epilepsy 1B (1); progressive myoclonus epilepsy 1A (1)
